Sensory neuropathy
Homo sapiens, Human Phenotype Ontology gene annotations

Peripheral neuropathy affecting the sensory nerves.

Identifier: HP:0000763
Synonyms: Damage to nerves that sense feeling; Peripheral sensory neuropathy
Parent terms: is a Peripheral neuropathy
Child terms with annotated genes: Sensory axonal neuropathy (44); Distal sensory impairment of all modalities (11); Sensory ataxic neuropathy (3); Distal peripheral sensory neuropathy (21)

Genes with this phenotype in their diseases (59):
- PLP1 (proteolipid protein 1): Spastic paraplegia type 2 (ORPHA:99015, occasional)
- PEX1 (peroxisomal biogenesis factor 1): Deafness-enamel hypoplasia-nail defects syndrome (ORPHA:3220, occasional)
- FXN (frataxin): Friedreich ataxia 1 (OMIM:229300)
- XRCC4 (X-ray repair cross complementing 4): short stature, microcephaly, and endocrine dysfunction (OMIM:616541)
- TGFB1 (transforming growth factor beta 1): Camurati-Engelmann disease (ORPHA:1328, occasional)
- ALS2 (alsin Rho guanine nucleotide exchange factor ALS2): Juvenile primary lateral sclerosis (ORPHA:247604, occasional)
- RNU7-1 (RNA, U7 small nuclear 1): Aicardi-Goutieres syndrome 9 (OMIM:619487, 2/16)
- NAGA (alpha-N-acetylgalactosaminidase): Alpha-N-acetylgalactosaminidase deficiency type 1 (ORPHA:79279, frequent)
- FLVCR1 (FLVCR choline and heme transporter 1): neurodevelopmental disorder with microcephaly, absent speech, and hypotonia (OMIM:621060, 10/23)
- AIFM1 (apoptosis inducing factor mitochondria associated 1): X-linked Charcot-Marie-Tooth disease type 4 (ORPHA:101078, very frequent); Charcot-Marie-Tooth disease X-linked recessive 4 (OMIM:310490)
- CTDP1 (CTD phosphatase 1): Congenital cataracts-facial dysmorphism-neuropathy syndrome (ORPHA:48431, very frequent)
- ALAD (aminolevulinate dehydratase): Porphyria due to ALA dehydratase deficiency (ORPHA:100924, occasional)
- ARL6IP1 (ARL6 interacting reticulophagy regulator 1): hereditary spastic paraplegia 61 (OMIM:615685, 2/2)
- REPS1 (RALBP1 associated Eps domain containing 1): neurodegeneration with brain iron accumulation 7 (OMIM:617916, 1/2)
- TFG (trafficking from ER to golgi regulator): hereditary motor and sensory neuropathy, Okinawa type (OMIM:604484)
- PI4K2A (phosphatidylinositol 4-kinase type 2 alpha): neurodevelopmental disorder with hyperkinetic movements, seizures, and structural brain abnormalities (OMIM:620732, 2/4)
- RAI1 (retinoic acid induced 1): PMP22-RAI1 contiguous gene duplication syndrome (ORPHA:477817, occasional)
- NF2 (NF2, moesin-ezrin-radixin like (MERLIN) tumor suppressor): Full NF2-related schwannomatosis (ORPHA:637, occasional)
- SLC12A6 (solute carrier family 12 member 6): agenesis of the corpus callosum with peripheral neuropathy (OMIM:218000)
- CACNA1A (calcium voltage-gated channel subunit alpha1 A): spinocerebellar ataxia type 6 (OMIM:183086)
- IARS2 (isoleucyl-tRNA synthetase 2, mitochondrial): cataract-growth hormone deficiency-sensory neuropathy-sensorineural hearing loss-skeletal dysplasia syndrome (OMIM:616007)
- PNPT1 (polyribonucleotide nucleotidyltransferase 1): Spinocerebellar ataxia type 25 (ORPHA:101111, frequent); Combined oxidative phosphorylation defect type 13 (ORPHA:319514, occasional); spinocerebellar ataxia type 25 (OMIM:608703)
- PPOX (protoporphyrinogen oxidase): variegate porphyria, childhood-onset (OMIM:620483, 1/1)
- DST (dystonin): hereditary sensory and autonomic neuropathy type 6 (OMIM:614653)
- PEX6 (peroxisomal biogenesis factor 6): Deafness-enamel hypoplasia-nail defects syndrome (ORPHA:3220, occasional); Autosomal recessive spinocerebellar ataxia-blindness-deafness syndrome (ORPHA:95433, frequent)
- PTPN22 (protein tyrosine phosphatase non-receptor type 22): Granulomatosis with polyangiitis (ORPHA:900, occasional)
- LYST (lysosomal trafficking regulator): Chédiak-Higashi syndrome (ORPHA:167, occasional)
- TIMM8A (translocase of inner mitochondrial membrane 8A): Mohr-Tranebjaerg syndrome (ORPHA:52368, occasional)
- TRPV4 (transient receptor potential cation channel subfamily V member 4): Charcot-Marie-Tooth disease axonal type 2C (OMIM:606071)
- ERLIN2 (ER lipid raft associated 2): Juvenile primary lateral sclerosis (ORPHA:247604, occasional)
- FDXR (ferredoxin reductase): multiple mitochondrial dysfunctions syndrome 9B (OMIM:620887, 1/1)
- CTLA4 (cytotoxic T-lymphocyte associated protein 4): Granulomatosis with polyangiitis (ORPHA:900, occasional)
- TNXB (tenascin XB): Classical-like Ehlers-Danlos syndrome type 1 (ORPHA:230839, frequent)
- RFC4 (replication factor C subunit 4): Morimoto-Ryu-Malicdan neuromuscular syndrome (OMIM:621010, 1/1)
- ATXN8OS (ATXN8 opposite strand lncRNA): spinocerebellar ataxia type 8 (OMIM:608768, occasional)
- CLCN6 (Cl-/H+ antiporter 6): neuronal ceroid lipofuscinosis 15 (OMIM:619173, 2/3)
- COMP (cartilage oligomeric matrix protein): pseudoachondroplasia (OMIM:177170)
- HLA-DPB1 (major histocompatibility complex, class II, DP beta 1): Granulomatosis with polyangiitis (ORPHA:900, occasional)
- TTPA (alpha tocopherol transfer protein): Ataxia with vitamin E deficiency (ORPHA:96, frequent)
- PRTN3 (proteinase 3): Granulomatosis with polyangiitis (ORPHA:900, occasional)
- AMACR (alpha-methylacyl-CoA racemase): Congenital bile acid synthesis defect type 4 (ORPHA:79095, occasional)
- AR (androgen receptor): Kennedy disease (OMIM:313200)
- GJB1 (gap junction protein beta 1): X-linked Charcot-Marie-Tooth disease type 1 (ORPHA:101075, very frequent); Charcot-Marie-Tooth disease X-linked dominant 1 (OMIM:302800)
- TDP1 (tyrosyl-DNA phosphodiesterase 1): spinocerebellar ataxia, autosomal recessive, with axonal neuropathy 1 (OMIM:607250)
- DNASE1L3 (deoxyribonuclease 1L3): Hypocomplementemic urticarial vasculitis (ORPHA:36412, occasional)
- MT-ATP6 (mitochondrially encoded ATP synthase 6): NARP syndrome (ORPHA:644, frequent); NARP syndrome (OMIM:551500)
- DNMT1 (DNA methyltransferase 1): Autosomal dominant cerebellar ataxia-deafness-narcolepsy syndrome (ORPHA:314404, occasional); hereditary sensory neuropathy-deafness-dementia syndrome (OMIM:614116, 18/18); autosomal dominant cerebellar ataxia, deafness and narcolepsy (OMIM:604121, 4/4)
- SPG11 (SPG11 vesicle trafficking associated, spatacsin): hereditary spastic paraplegia 11 (OMIM:604360)
- ATXN8 (ataxin 8): spinocerebellar ataxia type 8 (OMIM:608768, occasional)
- RAB7A (RAB7A, member RAS oncogene family): Charcot-Marie-Tooth disease type 2B (OMIM:600882)
- CRAT (carnitine O-acetyltransferase): neurodegeneration with brain iron accumulation 8 (OMIM:617917, 1/1)
- VPS13A (vacuolar protein sorting 13 homolog A): VPS13A-related neurodegenerative disease (OMIM:200150)
- HLA-DPA1 (major histocompatibility complex, class II, DP alpha 1): Granulomatosis with polyangiitis (ORPHA:900, occasional)
- GNPTAB (N-acetylglucosamine-1-phosphate transferase subunits alpha and beta): mucolipidosis type III, alpha/beta (OMIM:252600, 1/1)
- OPA1 (OPA1 mitochondrial dynamin like GTPase): Autosomal dominant optic atrophy plus syndrome (ORPHA:1215, occasional)
- PRPS1 (phosphoribosyl pyrophosphate synthetase 1): X-linked Charcot-Marie-Tooth disease type 5 (ORPHA:99014, very frequent)
- ZFHX3 (zinc finger homeobox 3): spinocerebellar ataxia type 4 (OMIM:600223)
- TOP3A (DNA topoisomerase III alpha): progressive external ophthalmoplegia with mitochondrial DNA deletions, autosomal recessive 5 (OMIM:618098, 1/1)
- GSN (gelsolin): AGel amyloidosis (ORPHA:85448, occasional)

Further genes annotated to more specific terms (64):
ACOX1, ATL1, ATL3, ATP13A2, CAPN1, CCT5, COX20, CTSD, DARS2, DGUOK, DHH, DHX16, DKK1, DMD, EEFSEC, FGF14, GAN, GJC2, HADHA, HADHB, HEXB, HINT1, HK1, HNRNPA1, HNRNPA2B1,
IBA57, KIF1A, KLC2, LMNA, MFN2, MORC2, MT-CO1, MT-CO2, MT-CO3, MT-ND1, MT-ND4, MT-ND5, MT-ND6, MT-TF, MT-TH, MT-TL1, MT-TQ, MT-TS1, MT-TS2, MT-TW, NEFH, NEUROG1, PIEZO2, PLD3, PLEKHG4,
POLG, PRICKLE1, PTRHD1, RNF170, RRM1, SAMD9L, SHMT2, SPTLC1, SPTLC2, SYNE1, TK2, TWNK, VCP, VRK1
